Drug targets in DrugBank (Homo sapiens), drug, status and target genes

(3aS)-3a-hydroxy-7-methyl-1-phenyl-1,2,3,3a-tetrahydro-4H-pyrrolo[2,3-b]quinolin-4-one (experimental): MYH14
(S)-blebbistatin (experimental): MYH14
Mant-Adp (experimental): MYH14
trifluoro-[hydroxy-[hydroxy-[2-(N-methyl-2-nitro-anilino)ethoxy]phosphoryl]oxy-phosphoryl]oxy-beryllium(1-) (experimental): MYH14
Mavacamten (approved): MYH7
4-[4-(2,5-DIOXO-PYRROLIDIN-1-YL)-PHENYLAMINO]-4-HYDROXY-BUTYRIC ACID (experimental): MYL6B, MYL12A, MYH7
Glycerin (approved): NAGA, PLA2G2E, PAEP, PAPSS1, TRDMT1, ISYNA1, ITPR1, PPARD, GSTZ1, ARF1, ADH1B
CHS-828 (status not stated): NAMPT
Daporinad (status not stated): NAMPT
GMX1777 (status not stated): NAMPT
Thiodigalactoside (experimental): NCAN, LGALS1
Quarfloxin (status not stated): NCL
1-CHLORO-6-(4-HYDROXYPHENYL)-2-NAPHTHOL (experimental): NCOA1, ESR1, ESR2
2-(5-HYDROXY-NAPHTHALEN-1-YL)-1,3-BENZOOXAZOL-6-OL (experimental): NCOA1, ESR2
3-(6-HYDROXY-NAPHTHALEN-2-YL)-BENZO[D]ISOOXAZOL-6-OL (experimental): NCOA1, ESR2
3-BROMO-6-HYDROXY-2-(4-HYDROXYPHENYL)-1H-INDEN-1-ONE (experimental): NCOA1, ESR2
4-(4-HYDROXYPHENYL)-1-NAPHTHALDEHYDE OXIME (experimental): NCOA1, ESR2
5-HYDROXY-2-(4-HYDROXYPHENYL)-1-BENZOFURAN-7-CARBONITRILE (experimental): NCOA1, ESR2
ERB-196 (experimental): NCOA1, ESR2
Prinaberel (status not stated): NCOA1, ESR2
[5-HYDROXY-2-(4-HYDROXYPHENYL)-1-BENZOFURAN-7-YL]ACETONITRILE (experimental): NCOA1, ESR1, ESR2
(9ALPHA,13BETA,17BETA)-2-[(1Z)-BUT-1-EN-1-YL]ESTRA-1,3,5(10)-TRIENE-3,17-DIOL (experimental): NCOA2, ESR1
(9BETA,11ALPHA,13ALPHA,14BETA,17ALPHA)-11-(METHOXYMETHYL)ESTRA-1(10),2,4-TRIENE-3,17-DIOL (experimental): NCOA2, ESR1
17-METHYL-17-ALPHA-DIHYDROEQUILENIN (experimental): NCOA2, ESR1
2-(4-hydroxyphenyl)benzo[b]thiophen-6-ol (experimental): NCOA2, ESR1
2-Amino-1-methyl-6-phenylimidazo(4,5-b)pyridine (status not stated): NCOA2, ESR1
3-CHLORO-2-(4-HYDROXYPHENYL)-2H-INDAZOL-5-OL (experimental): NCOA2, ESR1
3-ETHYL-2-(4-HYDROXYPHENYL)-2H-INDAZOL-5-OL (experimental): NCOA2, ESR1
4-(2-amino-1-methyl-1H-imidazo[4,5-b]pyridin-6-yl)phenol (experimental): NCOA2, ESR1
4-(6-HYDROXY-1H-INDAZOL-3-YL)BENZENE-1,3-DIOL (experimental): NCOA2, ESR1
4-[(1S,2R,5S)-4,4,8-TRIMETHYL-3-OXABICYCLO[3.3.1]NON-7-EN-2-YL]PHENOL (experimental): NCOA2, ESR1
4-[(1S,2S,5S)-5-(HYDROXYMETHYL)-6,8,9-TRIMETHYL-3-OXABICYCLO[3.3.1]NON-7-EN-2-YL]PHENOL (experimental): NCOA2, ESR1
4-[(1S,2S,5S)-5-(HYDROXYMETHYL)-8-METHYL-3-OXABICYCLO[3.3.1]NON-7-EN-2-YL]PHENOL (experimental): NCOA2, ESR1
4-[(1S,2S,5S,9R)-5-(HYDROXYMETHYL)-8,9-DIMETHYL-3-OXABICYCLO[3.3.1]NON-7-EN-2-YL]PHENOL (experimental): NCOA2, ESR1
4-[1-allyl-7-(trifluoromethyl)-1H-indazol-3-yl]benzene-1,3-diol (experimental): NCOA2, ESR1
DIETHYL (1R,2S,3R,4S)-5,6-BIS(4-HYDROXYPHENYL)-7-OXABICYCLO[2.2.1]HEPT-5-ENE-2,3-DICARBOXYLATE (experimental): NCOA2, ESR1
dimethyl (1R,4S)-5,6-bis(4-hydroxyphenyl)-7-oxabicyclo[2.2.1]hepta-2,5-diene-2,3-dicarboxylate (experimental): NCOA2, ESR1
17alpha-Estriol (experimental): NCOA5, ESR2
Flurpiridaz F-18 (status not stated): NDUFA13
Ubidecarenone (approved, nutraceutical): NDUFV3, SDHA
